Organism: Danio rerio
Source: FishEnrichr library Phenotype GeneRIF Predicted zscore
Set type: genes predicted for the term from their co-expression with genes already linked to it

Genes (89):
- ackr3b (atypical chemokine receptor 3b)
- adgra2 (adhesion G protein-coupled receptor A2)
- ajuba (ajuba LIM protein)
- amotl2a (angiomotin like 2a)
- barx1 (BARX homeobox 1)
- boc (BOC cell adhesion associated, oncogene regulated)
- cdh2 (cadherin 2, type 1, N-cadherin (neuronal))
- cdon (cell adhesion associated, oncogene regulated)
- cnn2 (calponin 2)
- col11a2 (collagen, type XI, alpha 2)
- col12a1b (collagen, type XII, alpha 1b)
- col18a1a (collagen type XVIII alpha 1 chain a)
- col1a1b (collagen, type I, alpha 1b)
- col4a5 (collagen type IV alpha 5 chain)
- col4a6 (collagen, type IV, alpha 6)
- creb3l2 (cAMP responsive element binding protein 3 like 2)
- dcaf7 (ddb1 and cul4 associated factor 7)
- dlx1a (distal-less homeobox 1a)
- dlx2a (distal-less homeobox 2a)
- dlx3b (distal-less homeobox 3b)
- dlx5a (distal-less homeobox 5a)
- dlx6a (distal-less homeobox 6a)
- ednraa (endothelin receptor type Aa)
- epha4a (eph receptor A4a)
- ephb4b (eph receptor B4b)
- fbn3 (fibrillin 3)
- fgfr2 (fibroblast growth factor receptor 2)
- fgfrl1a (fibroblast growth factor receptor like 1a)
- fli1 (Fli-1 proto-oncogene, ETS transcription factor)
- flot2a (flotillin 2a)
- foxc1a (forkhead box C1a)
- foxc1b (forkhead box C1b)
- fzd2 (frizzled class receptor 2)
- fzd7a (frizzled class receptor 7a)
- gbx2 (gastrulation brain homeobox 2)
- gfi1b (growth factor independent 1B transcriptional repressor)
- gli2a (GLI family zinc finger 2a)
- gli2b (GLI family zinc finger 2b)
- grem2b (gremlin 2, DAN family BMP antagonist b)
- hand2 (heart and neural crest derivatives expressed 2)
- hapln1a (hyaluronan and proteoglycan link protein 1a)
- hes1 (hes family bHLH transcription factor 1)
- hey1 (hes related family bHLH transcription factor with YRPW motif 1)
- hoxd4a (homeobox D4a)
- igf2b (insulin like growth factor 2b)
- igf2bp1 (insulin like growth factor 2 mRNA binding protein 1)
- ilk (integrin linked kinase)
- isl2a (ISL LIM homeobox 2a)
- itga8 (integrin subunit alpha 8)
- itgb1a (integrin subunit beta 1a)
- lrp5 (low density lipoprotein receptor-related protein 5)
- mdka (midkine a)
- meis1b (Meis homeobox 1 b)
- meis3 (myeloid ecotropic viral integration site 3)
- mmp14b (matrix metallopeptidase 14b (membrane-inserted))
- mmp15b (matrix metallopeptidase 15b)
- myh10 (myosin, heavy chain 10, non-muscle)
- myo1b (myosin IB)
- net1 (neuroepithelial cell transforming 1)
- nkx3-2 (NK3 homeobox 2)
- notch2 (notch receptor 2)
- notch3 (notch receptor 3)
- nr2f1a (nuclear receptor subfamily 2, group F, member 1a)
- nr2f1b (nuclear receptor subfamily 2, group F, member 1b)
- ntn2 (netrin 2)
- pax9 (paired box 9)
- pcdh18b (protocadherin 18b)
- pdgfra (platelet-derived growth factor receptor, alpha polypeptide)
- plod1a (procollagen-lysine, 2-oxoglutarate 5-dioxygenase 1a)
- plxnb2a.1 (plexin b2a, tandem duplicate 1)
- ptch2 (patched 2)
- robo2 (roundabout, axon guidance receptor, homolog 2 (Drosophila))
- satb2 (SATB homeobox 2)
- sdc2 (syndecan 2)
- sfrp2 (secreted frizzled-related protein 2)
- shox (shox homeobox)
- slit3 (slit homolog 3 (Drosophila))
- smyhc1 (slow myosin heavy chain 1)
- sox5 (SRY-box transcription factor 5)
- sox9b (SRY-box transcription factor 9b)
- spns2 (SPNS lysolipid transporter 2, sphingosine-1-phosphate)
- tbx2b (T-box transcription factor 2b)
- twist1a (twist family bHLH transcription factor 1a)
- vclb (vinculin b)
- wnt5b (wingless-type MMTV integration site family, member 5b)
- yap1 (Yes1 associated transcriptional regulator)
- zeb1b (zinc finger E-box binding homeobox 1b)
- zeb2a (zinc finger E-box binding homeobox 2a)
- znf503 (zinc finger protein 503)

Gene list: pectoral fin cartilage
